GO term: calcium-dependent protein serine/threonine phosphatase regulator activity
Species: Candida tropicalis MYA-3404
Database: Gene Ontology annotations
Description: Binds to and modulates of the activity of the enzyme calcium-dependent protein serine/threonine phosphatase.
Identifier: GO:0008597
Parent terms: is a protein phosphatase regulator activity
Aspect: molecular function
Evidence codes: IEA electronic annotation

Genes annotated directly (1):
- RCN1 (Rcn1p): enables, IEA
